Organism: Homo sapiens
Source: DoRothEA, low-confidence levels D and E
Confidence scale: A (highest, curated) to E (lowest, predicted from motifs or co-expression)

Confidence E, positive mode of regulation (297):
ABHD17C ABT1 ACAD10 ADPRS AFG2B ALKBH1 ALKBH4 ANAPC2 ANKRD49 ARFGAP2 ARHGEF19 ARL16 ARMC7 ASB6 ASTE1 ATF6B ATG4D BCS1L BLCAP BRAT1 BRD1 C10orf88 C15orf40 C1orf174 C1orf35
C6orf136 CASP2 CCAR2 CCDC120 CCDC142 CCDC97 CDAN1 CDCA4 CDK13 CHMP1A CLK2 CLN3 CMTR2 COG2 COG8 COL4A1 COPS7B COX19 CPOX CPSF7 CRAMP1 CRNKL1 CSTF1 CXXC1 CYB561D1
CYSRT1 DALRD3 DCAF15 DDX55 DFFB DMAP1 DNAL4 DOLPP1 DPF2 DTX2 DUSP28 DVL2 E4F1 EDC3 EHMT2 ENDOV EPHB3 ERBB2 ERCC5 ESS2 EYA3 FAM222B FBXL6 FBXO46 FCSK
FRS3 FZR1 GFOD2 GID8 GIGYF1 GORAB GPATCH3 GPN2 GRPEL2 GTF3C2 GTF3C5 HARS2 HDAC3 HDHD3 HECTD3 HINFP HNRNPA1L2 HNRNPUL2 ING4 INTS14 IP6K1 IQCC KANSL2 KAT14 KIF22
KMT5B LRRC14 LTO1 LYSMD4 MBD1 MCM7 MCRS1 MED9 MEPCE METTL18 METTL25B MIEF2 MKS1 MRFAP1L1 MRM2 MRPL53 MSL2 MTERF1 MTHFSD NAGPA NAIF1 NAT10 NCOA5 NECAP2 NELFA
NELFB NFS1 NFYC NME6 NOL9 NR4A3 NSUN5 NUDCD3 NUDT16L1 NUMA1 PAFAH2 PARD6B PARS2 PATZ1 PELP1 PGAP3 PGBD2 PHAF1 PIGC PIH1D1 PIP4P1 PLAGL2 POC5 POLM PRKRIP1
PRPF31 PRR3 PSME3IP1 PTCD1 PYGO2 RAE1 RBM22 RBM23 RECQL5 RETREG2 RETREG3 RNF135 RNF220 RNF25 RPUSD2 RTCB RTL10 RWDD3 RXRB SCNM1 SCYL3 SEMA4D SETD1A SETD4 SH2B1
SH3BP5L SIRT3 SIRT7 SLC35H1 SMARCD1 SMUG1 SNIP1 SNX15 SPATA2 SRSF6 SUGP1 SUPT5H TADA2A TAF5 TAOK2 TARBP2 TARS2 TBC1D13 TBCC TEPSIN TFAP4 TGDS THEM4 TIGD6 TIMM29
TJAP1 TMEM177 TMEM186 TMEM203 TMEM216 TMEM222 TMEM41A TMEM42 TMEM79 TMUB2 TNK1 TOE1 TOM1 TOR2A TPRN TRAFD1 TRAPPC4 TRIM11 TRIM13 TRMT2A TRMT44 TSSK6 TTC31 TTC5 TUT1
TYSND1 UBN1 UBTF UNK USP19 VMA12 VMA22 VPS11 VPS33A VPS33B WDR33 WDR53 WRAP53 WRAP73 XKR8 YAE1 ZBTB3 ZC3H4 ZC3H8 ZC3HC1 ZFAND2B ZFTRAF1 ZFYVE27 ZKSCAN2 ZKSCAN4
ZNF133 ZNF14 ZNF174 ZNF175 ZNF18 ZNF180 ZNF2 ZNF202 ZNF205 ZNF224 ZNF225 ZNF263 ZNF282 ZNF3 ZNF317 ZNF408 ZNF500 ZNF502 ZNF517 ZNF530 ZNF544 ZNF554 ZNF599 ZNF606 ZNF607
ZNF646 ZNF691 ZNF696 ZNF7 ZNF707 ZNF740 ZNF746 ZNF75A ZNF764 ZNF768 ZNF783 ZNF786 ZNF789 ZNF816 ZNF823 ZNF830 ZNHIT3 ZSCAN2 ZSCAN25 ZSCAN9 ZSWIM1 ZSWIM3

Transcription factor: ZNF212 (zinc finger protein 212)
